Transcription factor: MYB98 (AT4G18770)
Organism: Arabidopsis thaliana
Source: AGRIS AtRegNet (part 2 of 2)

DAP-seq targets, PMID 27203113, continued:
AT4G18820, AT4G18823, AT4G18850, AT4G18900, AT4G18905, AT4G19006, AT4G19150, AT4G19191, AT4G19200, AT4G19250, AT4G19360, AT4G19430, AT4G19520, AT4G19630, AT4G19645, AT4G19730, AT4G19740, AT4G19910, AT4G19980, AT4G20040, AT4G20080, AT4G20115, AT4G20200, AT4G20300, AT4G20320,
AT4G20790, AT4G20820, AT4G21213, AT4G21366, AT4G21500, AT4G21620, AT4G21630, AT4G21895, AT4G21903, AT4G21910, AT4G21930, AT4G21950, AT4G22120, AT4G22240, AT4G22250, AT4G22290, AT4G22320, AT4G22485, AT4G22530, AT4G22545, AT4G22580, AT4G22592, AT4G22610, AT4G22666, AT4G22720,
AT4G22770, AT4G22790, AT4G22820, AT4G22860, AT4G22960, AT4G23103, AT4G23120, AT4G23271, AT4G23364, AT4G23440, AT4G23500, AT4G23520, AT4G23530, AT4G23580, AT4G23635, AT4G23670, AT4G23680, AT4G23820, AT4G23882, AT4G23950, AT4G24050, AT4G24110, AT4G24130, AT4G24265, AT4G24370,
AT4G24430, AT4G24480, AT4G24590, AT4G24710, AT4G24820, AT4G24830, AT4G24840, AT4G24973, AT4G25170, AT4G25320, AT4G25330, AT4G25707, AT4G25719, AT4G25980, AT4G26005, AT4G26120, AT4G26180, AT4G26190, AT4G26540, AT4G26620, AT4G26660, AT4G26670, AT4G26965, AT4G27250, AT4G27585,
AT4G27640, AT4G27700, AT4G27810, AT4G27880, AT4G27900, AT4G28000, AT4G28080, AT4G28230, AT4G28405, AT4G28460, AT4G28480, AT4G28652, AT4G28780, AT4G28790, AT4G28840, AT4G28940, AT4G28990, AT4G29033, AT4G29103, AT4G29250, AT4G29276, AT4G29390, AT4G29440, AT4G29548, AT4G29570,
AT4G29590, AT4G29930, AT4G29960, AT4G29990, AT4G30040, AT4G30060, AT4G30090, AT4G30170, AT4G30250, AT4G30310, AT4G30370, AT4G30470, AT4G30500, AT4G30790, AT4G30872, AT4G30970, AT4G30993, AT4G31060, AT4G31330, AT4G31350, AT4G31570, AT4G31615, AT4G31680, AT4G31790, AT4G31875,
AT4G31895, AT4G32080, AT4G32090, AT4G32120, AT4G32330, AT4G32640, AT4G32670, AT4G32860, AT4G32870, AT4G33070, AT4G33080, AT4G33160, AT4G33390, AT4G33625, AT4G33666, AT4G33970, AT4G34090, AT4G34290, AT4G34320, AT4G34450, AT4G34480, AT4G34660, AT4G34760, AT4G34810, AT4G34960,
AT4G35025, AT4G35120, AT4G35240, AT4G35320, AT4G35380, AT4G35500, AT4G35510, AT4G35730, AT4G35750, AT4G35980, AT4G36010, AT4G36150, AT4G36370, AT4G36430, AT4G36500, AT4G36560, AT4G36750, AT4G36790, AT4G36791, AT4G36820, AT4G36860, AT4G36945, AT4G37022, AT4G37175, AT4G37250,
AT4G37380, AT4G37440, AT4G37445, AT4G37710, AT4G37895, AT4G38030, AT4G38050, AT4G38200, AT4G38280, AT4G38340, AT4G38350, AT4G38480, AT4G38640, AT4G38650, AT4G38660, AT4G38670, AT4G38730, AT4G38940, AT4G39020, AT4G39060, AT4G39420, AT4G39530, AT4G39670, AT4G39753, AT4G39795,
AT4G39860, AT4G40042, AT5G01030, AT5G01130, AT5G01210, AT5G01215, AT5G01230, AT5G01320, AT5G01380, AT5G01420, AT5G01732, AT5G01780, AT5G01800, AT5G01860, AT5G02420, AT5G02530, AT5G02550, AT5G02580, AT5G02690, AT5G02720, AT5G02730, AT5G02740, AT5G02760, AT5G02920, AT5G03100,
AT5G03110, AT5G03130, AT5G03140, AT5G03220, AT5G03250, AT5G03330, AT5G03370, AT5G03377, AT5G03380, AT5G03420, AT5G03620, AT5G03668, AT5G03795, AT5G03810, AT5G03820, AT5G03880, AT5G04000, AT5G04020, AT5G04045, AT5G04160, AT5G04170, AT5G04270, AT5G04310, AT5G04386, AT5G04500,
AT5G04690, AT5G04980, AT5G05240, AT5G05250, AT5G05350, AT5G05570, AT5G05598, AT5G05790, AT5G05820, AT5G05910, AT5G06130, AT5G06280, AT5G06380, AT5G06400, AT5G06430, AT5G06610, AT5G06730, AT5G06990, AT5G07020, AT5G07152, AT5G07160, AT5G07260, AT5G07310, AT5G07410, AT5G07420,
AT5G07430, AT5G07490, AT5G07980, AT5G08300, AT5G08440, AT5G08500, AT5G08520, AT5G08650, AT5G09210, AT5G09270, AT5G09560, AT5G09710, AT5G09760, AT5G09800, AT5G09890, AT5G10020, AT5G10160, AT5G10235, AT5G10310, AT5G10410, AT5G10504, AT5G10580, AT5G10590, AT5G10920, AT5G10970,
AT5G10980, AT5G10990, AT5G11000, AT5G11410, AT5G11420, AT5G11470, AT5G11550, AT5G11600, AT5G11620, AT5G11680, AT5G11720, AT5G11750, AT5G11840, AT5G11880, AT5G11910, AT5G11930, AT5G11960, AT5G12050, AT5G12060, AT5G12070, AT5G12110, AT5G12280, AT5G12323, AT5G12850, AT5G12930,
AT5G12940, AT5G13100, AT5G13181, AT5G13240, AT5G13380, AT5G13410, AT5G13600, AT5G13655, AT5G13760, AT5G13810, AT5G13920, AT5G14160, AT5G14230, AT5G14330, AT5G14370, AT5G14480, AT5G14680, AT5G14690, AT5G14730, AT5G14850, AT5G14860, AT5G14890, AT5G14940, AT5G15030, AT5G15040,
AT5G15190, AT5G15240, AT5G15400, AT5G15610, AT5G15750, AT5G15820, AT5G16090, AT5G16110, AT5G16200, AT5G16210, AT5G16230, AT5G16250, AT5G16453, AT5G16610, AT5G16640, AT5G16650, AT5G16740, AT5G16990, AT5G17000, AT5G17100, AT5G17280, AT5G17380, AT5G17560, AT5G17680, AT5G17795,
AT5G17850, AT5G18030, AT5G18260, AT5G18310, AT5G18320, AT5G18460, AT5G18470, AT5G18540, AT5G18730, AT5G18880, AT5G18940, AT5G18990, AT5G19090, AT5G19120, AT5G19130, AT5G19190, AT5G19270, AT5G19480, AT5G19510, AT5G19570, AT5G19720, AT5G19870, AT5G19880, AT5G20030, AT5G20050,
AT5G20160, AT5G20260, AT5G20736, AT5G20740, AT5G20790, AT5G20800, AT5G20950, AT5G20970, AT5G21050, AT5G21105, AT5G21110, AT5G21130, AT5G21535, AT5G21950, AT5G22050, AT5G22070, AT5G22080, AT5G22100, AT5G22310, AT5G22870, AT5G22930, AT5G22990, AT5G23027, AT5G23160, AT5G23170,
AT5G23212, AT5G23235, AT5G23390, AT5G23520, AT5G23750, AT5G23955, AT5G24050, AT5G24080, AT5G24165, AT5G24220, AT5G24313, AT5G24316, AT5G24390, AT5G24735, AT5G24890, AT5G24940, AT5G25170, AT5G25200, AT5G25230, AT5G25280, AT5G25300, AT5G25400, AT5G25422, AT5G25425, AT5G25451,
AT5G25475, AT5G25490, AT5G25550, AT5G25560, AT5G25570, AT5G25820, AT5G25860, AT5G25990, AT5G26015, AT5G26050, AT5G26060, AT5G26090, AT5G26100, AT5G26130, AT5G26190, AT5G26330, AT5G26990, AT5G27280, AT5G27290, AT5G27390, AT5G27395, AT5G27400, AT5G27410, AT5G27550, AT5G27650,
AT5G27715, AT5G27770, AT5G28000, AT5G28040, AT5G28050, AT5G28070, AT5G28141, AT5G28200, AT5G28235, AT5G28237, AT5G28280, AT5G28523, AT5G28622, AT5G28642, AT5G28673, AT5G28700, AT5G28996, AT5G29975, AT5G30060, AT5G30490, AT5G30584, AT5G31770, AT5G31804, AT5G31821, AT5G33175,
AT5G33406, AT5G35110, AT5G35341, AT5G35555, AT5G35605, AT5G35738, AT5G35914, AT5G35940, AT5G35970, AT5G36210, AT5G36270, AT5G36903, AT5G37030, AT5G37160, AT5G37220, AT5G37240, AT5G37310, AT5G37352, AT5G37460, AT5G37478, AT5G37690, AT5G37790, AT5G37795, AT5G37840, AT5G37950,
AT5G38005, AT5G38160, AT5G38170, AT5G38200, AT5G38240, AT5G38270, AT5G38360, AT5G38400, AT5G38520, AT5G38550, AT5G38570, AT5G38610, AT5G38700, AT5G38710, AT5G38750, AT5G38850, AT5G38975, AT5G38990, AT5G39000, AT5G39095, AT5G39450, AT5G39460, AT5G39470, AT5G39520, AT5G39535,
AT5G39940, AT5G40000, AT5G40020, AT5G40275, AT5G40290, AT5G40460, AT5G40690, AT5G40700, AT5G41050, AT5G41100, AT5G41110, AT5G41420, AT5G41450, AT5G41460, AT5G41490, AT5G41540, AT5G41550, AT5G41580, AT5G41670, AT5G41761, AT5G41860, AT5G41950, AT5G42200, AT5G42360, AT5G42370,
AT5G42430, AT5G42440, AT5G42500, AT5G42570, AT5G42670, AT5G42690, AT5G42760, AT5G43180, AT5G43240, AT5G43530, AT5G43570, AT5G43620, AT5G43660, AT5G43830, AT5G44040, AT5G44220, AT5G44260, AT5G44360, AT5G44410, AT5G44470, AT5G44540, AT5G44555, AT5G44572, AT5G44574, AT5G44990,
AT5G45200, AT5G45210, AT5G45220, AT5G45276, AT5G45350, AT5G45530, AT5G45630, AT5G45640, AT5G45650, AT5G45660, AT5G45715, AT5G45910, AT5G46020, AT5G46080, AT5G46230, AT5G46270, AT5G46595, AT5G46600, AT5G46670, AT5G46870, AT5G46874, AT5G46940, AT5G47020, AT5G47030, AT5G47060,
AT5G47180, AT5G47229, AT5G47250, AT5G47310, AT5G47380, AT5G47420, AT5G47440, AT5G47570, AT5G47710, AT5G48110, AT5G48420, AT5G48430, AT5G48460, AT5G48480, AT5G48500, AT5G48510, AT5G48540, AT5G48560, AT5G48990, AT5G49015, AT5G49040, AT5G49215, AT5G49220, AT5G49380, AT5G49410,
AT5G49540, AT5G49790, AT5G50090, AT5G50100, AT5G50170, AT5G50180, AT5G50290, AT5G50335, AT5G50360, AT5G50420, AT5G50450, AT5G50500, AT5G50801, AT5G50860, AT5G50890, AT5G51180, AT5G51490, AT5G51500, AT5G51590, AT5G51900, AT5G52010, AT5G52020, AT5G52050, AT5G52055, AT5G52130,
AT5G52150, AT5G52280, AT5G52355, AT5G52500, AT5G52540, AT5G52620, AT5G52750, AT5G53100, AT5G53110, AT5G53240, AT5G53260, AT5G53270, AT5G53310, AT5G53710, AT5G53770, AT5G53815, AT5G53905, AT5G53940, AT5G54062, AT5G54145, AT5G54520, AT5G54530, AT5G54585, AT5G54990, AT5G55040,
AT5G55050, AT5G55180, AT5G55360, AT5G55380, AT5G55410, AT5G55520, AT5G55550, AT5G55560, AT5G55780, AT5G55830, AT5G55893, AT5G56040, AT5G56075, AT5G56120, AT5G56160, AT5G56260, AT5G56400, AT5G56480, AT5G56520, AT5G56560, AT5G56890, AT5G56960, AT5G57010, AT5G57070, AT5G57123,
AT5G57290, AT5G58005, AT5G58575, AT5G58680, AT5G58820, AT5G58830, AT5G58990, AT5G59070, AT5G59080, AT5G59110, AT5G59190, AT5G59270, AT5G59360, AT5G59700, AT5G59732, AT5G59970, AT5G59990, AT5G60000, AT5G60070, AT5G60250, AT5G60330, AT5G60380, AT5G60530, AT5G60710, AT5G60760,
AT5G60800, AT5G60820, AT5G61180, AT5G61260, AT5G61345, AT5G61400, AT5G61490, AT5G61620, AT5G61720, AT5G61820, AT5G62130, AT5G62150, AT5G62290, AT5G62580, AT5G62770, AT5G62820, AT5G62865, AT5G62960, AT5G63070, AT5G63130, AT5G63170, AT5G63240, AT5G63350, AT5G63490, AT5G63520,
AT5G64090, AT5G64100, AT5G64130, AT5G64380, AT5G64540, AT5G64541, AT5G64600, AT5G64850, AT5G65100, AT5G65170, AT5G65300, AT5G65370, AT5G65580, AT5G65590, AT5G65600, AT5G65760, AT5G65860, AT5G65900, AT5G66070, AT5G66120, AT5G66390, AT5G66420, AT5G66455, AT5G66500, AT5G66558,
AT5G66650, AT5G66770, AT5G66790, AT5G66815, AT5G66950, AT5G67090, AT5G67150, AT5G67200, AT5G67340, AT5G67350, AT5G67410, AT5G67430, AT5G67550, AT5G67610, AT5MAT, ATC, AtCDC48C, ATCHX13, ATCRT1, ATCS, ATCSLA09, ATCSLA15, ATE2F2, ATG12A, ATG2,
ATG8H, ATGA2OX1, ATH13, ATHXK4, ATK2, ATL2, ATL4, ATL5, ATL6, ATL8, ATM1, ATMDAR2, ATML1, ATN, ATOZI1, ATPC2, ATPMEPCRB, ATPMEPCRC, ATPMEPCRD, AtPOT1a, AtPOT1b, ATPXG2, ATRX, ATSAC1B, ATSIK,
ATSPO11-1, ATSYTF, ATVPS33, ATX1, AUX1, AXR3, AXS2, AZG1, AZG2, AZI1, B160, B70, B73, BAC2, BAG1, BAM1, BARS1, BAT1, BAT5, BBX10, BBX26, BBX29, BCAT3, BCB, BCDH BETA1,
BDG1, BEH2, BEL1, BEN1, BFN1, BGAL1, BGAL12, BGAL16, BGAL3, BGAL4, BGAL8, BGLU15, BGLU19, BGLU29, BGLU33, BGLU36, BGLU42, BGLU43, BGLU45, BGLU9, BIK1, BIN2, BLH2, BLH3, BLH5,
BLH7, BME3, BMY2, BOA, BOB1, BOP2, BOR1, BOR5, BOU, BPC5, BPEp, BPS1, BR6OX2, BRG2, BRXL4, BSK11, BSK5, BSK6, BSK7, BST1, BTI2, BTI3, BUD2, BXL1, BZIP25,
BZIP9, BZO2H3, C/VIF2, C2, CAD1, CAD5, CAF1a, CAF1b, CAM5, CAND1, CAT2, CAT6, CAT7, CAX1, CAX5, CAX6, CAX7, CB5-E, CBL7, CBP20, CBP60G, CCD7, CCD8, CCR1, CCR3,
CDA1, CDC20.1, CDC20.2, CDEF1, CDS4, CDT1B, CEJ1, CEL2, CEL3, CENP-C, CER1, CES, CESA10, CGA1, CH1, CHIL, chr31, CHR38, CHR4, CHR5, CHX16, CHX17, CHX20, CHX23, CHX25,
CHX3, CHX9, CIA2, cICDH, CID9, CIL, CIPK1, CIPK12, CIPK13, CIPK15, CIPK22, CIPK23, CIPK25, CIPK3, CIPK5, CIPK7, CK1, CKA2, CKB1, CKX2, CKX3, CKX4, CKX5, CKX7, CLA1,
CLE1, CLE17, CLE2, CLE4, CLE43, CLE9, CLH2, CLL2, CLO4, CLV1, CLV3, CM3, CML30, CML38, CML42, CMPG2, CNGC10, CNGC15, CNGC6, COBL10, COL4, COQ3, CORI3, COX19-2, CP1,
CPC, CPD, CPK13, CPK16, CPK18, CPK20, CPK32, CPL3, CPL4, CPSF30, CPT, CRF1, CRF10, CRF2, CRF3, CRF4, CRF6, CRF9, CRH1, CRK13, CRK24, CRK25, CRK3, CRK30, CRK31,
CRK32, CRK39, CRK4, CRK5, CRLK1, CRT1a, CRTISO, CSA1, CSD1, CSLB01, CSLB04, CSLD5, CSLE1, CSN5B, CSN6A, CSP3, CSP41A, CTL2, CuAO1, CVL1, CWINV2, CWINV5, CXE18, CYCA1;2, CYCA2;1,
CYCA2;4, CYCB3;1, CYCD6;1, cycp3;1, CYP38, CYP5, CYP702A7P, CYP705A16, CYP705A20, CYP705A24, CYP705A9, CYP707A1, CYP707A2, CYP708A3, CYP709B2, CYP71, CYP710A2, CYP718, CYP71B10, CYP71B20, CYP71B33, CYP71B4, CYP72A8, CYP72A9, CYP72C1,
CYP735A1, CYP76G1, CYP77A9, CYP77B1, CYP78A5, CYP78A7, CYP78A8, CYP78A9, CYP79B2, CYP79C1, CYP81D3, CYP81D4, CYP81D6, CYP81D7, CYP81K2, CYP86A1, CYP86A7, CYP86C3, CYP88A3, CYP94B2, CYP94C1, CYP94D1, CYP94D2, CYP96A14P, CYP96A2,
CYSA, CYSD2, CYT1, D27, DABB1, DAF1, DAL1, DAN1, DAU1, DAW1, DAZ2, DCI1, DCP5, DCP5-L, DD46, DDL, DEAR3, DEG12, DEG3, DELTA-OAT, DELTA-VPE, DES1, DET1, DFB, DFR,
DGAT2, DGL1, DI21, DIC3, DIN9, DIR5, DJ1F, DML2, DMP7, DOF2.4, DOF4.3, DOF4.4, DOF6, DPMS3, DREB2C, DRP5A, DTX35, DUR, E13L3, E2F1, E2F3, EB1B, EB1C, EBP, ECA2,
ECB2, ECHIA, ECIP1, ECP63, EDA1, EDA12, EDA32, EDA36, EDA40, EDA5, EDA6, EDE1, EDF3, EDL2, EDS5, EFE, EGL3, EGY1, EHD1, EIF3C, EIN2, EIN4, ELF4-L2, ELF4-L3, ELI3-1,
ELIP2, ELO1, ELP1, EM1, EMB1080, EMB1135, emb1692, emb1703, EMB175, EMB2261, EMB2279, EMB2369, emb2394, emb2410, EMB2654, emb2731, emb2739, EMB2754, EMB2762, EMB2786, EMB3105, EMB3108, EMB3131, EMB3135, EMB976,
EMS1, ENODL1, ENODL10, ENODL12, ENODL13, ENODL14, ENODL15, ENODL4, ENT7, ERD10, ERD14, ERDL6, ERF-1, ERF11, ERF15, ERF38, ERF5, ERF8, ERG28, ERL2, ESC, ESE2, ESL1, ETFQO, ETG1,
EXGT-A3, EXL2, EXL4, EXLA1, EXO, EXO70A3, EXO70B2, EXO70C1, EXO70D3, EXO70F1, EXO70G1, EXO70H3, EXO70H7, EXPA1, EXPA10, EXPA12, EXPA14, EXPA4, EXPA6, EXPB1, EXPB2, EXPB3, EXPB5, EXT13, EXT4,
F3H, F8H, FAD6, FAD8, FAH1, FANCM, FAR5, FAR6, FAR8, FAS4, FATB, FBP7, FBS2, FBS4, FCLY, FDH, FED A, FEZ, FH4, FH6, FHY3, FIB, FIB2, FIE, FIP1,
FIP1[V], FIS2, FLA11, FLA12, FLA2, FLA20, FLA3, FLDH, FLK, FLP, FLS1, FOLT1, FOP1, FP3, FRD3, FRL2, FRS8, FRS9, FRU, FRUCT5, FSD1, ftsh3, ftsh7, FUS3, FWA,
FY, FZR2, G18E, G3Pp1, G4, GA1, GA20OX3, GA20OX5, GA2OX5, GA2OX6, GA2OX7, GA3OX2, GAE6, GAI, GALS2, GAMMA-ADAPTIN 1, GAMMA-TIP, GAMT2, GASA1, GASA2, GATA13, GATA2, GATA4, GATA5, GATA6,
GATA7, GATA9, GATL10, GATL3, GATL6, GC1, GC4, GC6, GCL1, GCS1, GDH3, GDPD3, GDU1, GDU3, GEA6, GEX3, GGH1, GGPS4, GGT1, GGT2, GH3.9, GH9A1, GH9A4, GH9B1, GH9B15,
GH9B18, GH9C2, GK-1, GLC, GLCAK, GlcNAc1pUT2, GLDP2, GLIP2, GLK2, GLP4, GLR2, GLR2.6, GLR2.8, GLR3.3, GLT1, GLTP1, GLTP3, GLU1, GLX1, GolS3, GolS4, GolS7, GPAT4, GPAT5, GPAT6,
GPAT7, GPAT8, GPCR, GPDHp, GPT2, GPX1, GRF3, GRF4, GRF8, GRI, GRP14, GRP23, GRXS13, GSA2, GSK1, GSL1, GSO2, GSR2, GSTF3, GSTF7, GSTU18, GT18, GT2, GTE8, GTF2H2,
GulLO2, GulLO3, GulLO5, GulLO7, GXM3, GXMT1, GYRB1, GYRB3, HA1, HA2, HA4, HAC5, HAI1, HAI2, HAK5, HAOX2, HAT9, HB-2, HB-7, HB16, HB17, HB18, HB25, HB26, HB30,
HB31, HB52, HBT, HCF153, HCF173, HD2B, HD2C, HDA7, HDA9, HDG2, HDG3, HDG4, hemb2, HEME2, HERK1, HEXO1, HIPP20, HIPP21, HIPP25, HIR1, HIS1-3, HK2, HLS1, HMA2, HMA3,
HMA4, HMG1, HON4, HPR3, HPT1, HR1, HRS1, HSC70-1, HSFA6B, HSFA9, HSFB3, HSFB4, HSL2, HSP17.6II, Hsp89.1, HSPRO2, HTA13, HTA2, HVA22B, HVA22G, HY5, HYR1, IAA10, IAA34, IBH1,
ICK1, ICK5, ICK6, ICR1, ICS2, IDD2, IDH-IV, IDH-VI, IDH2, IGMT5, IGPD, ILL5, ILL6, IMB1, IMD1, IMK2, IMPA-1, IMPA-9, IND, IPS1, IPT1, IPT2, IPT8, IQD13, iqd15,
IQD16, IQD22, IQD23, IQD25, IQD28, Iqd4, IQD7, IREG3, IRT1, IRT2, IRX1, IRX12, ISA3, J20, J3, J8, JAG, JAL33, JAZ8, JLO, JMJ14, JP630, JR1, KAN, KAS III,
KAT1, KAT3, KCO6, KCS1, KCS13, KCS18, KCS19, KCS4, KEA2, KEG, KICP-02, KLCR3, KMS1, KMS2, KNAT2, KNAT4, KNAT7, KOR2, KPL, KRP2, KRP6, KT5, KUP6, LAC1, LAC10,
LAC11, LAC12, LAC14, LAC17, LAC7, LACS3, LACS8, LAP2, LARP1b, LARP6b, LATE, LAX3, LBD1, LBD18, LBD27, LBD31, LBD40, LBD42, LCB1, LCR31, LCR32, LCR40, LCR41, LCR43, LCR47,
LCR5, LCR57, LCR58, LCR69, LCR7, LCR81, LDA, LDL2, LEA3, LEA7, LEC1, LEC2, LFY, LGT5, LHCB4.1, LHCB5, LHT7, LIG6, LIP1, LIP2, LOX5, LOX6, LPP4, LPPepsilon2, LPR1,
LpxD1, LpxD2, LpxK, LrgB, LRR XI-23, LRX3, LSD1, LSH2, LTI65, LTL1, LUL3, LYK2, LYK3, LYK4, LYK5, M17, MAF1, MAKR2, MAKR4, MAN1, MAN6, MAP1B, MAP65-4, MAP65-9, MAP70-2,
MAP70-4, MAPKKK14, MAPKKK15, MAPKKK17, MAPKKK19, MAPKKK7, MBD5, MBP1, MBP2, MCA2, MCCA, MCM4, MCM6, MCT1, MEA, MED19A, MEE15, MEE20, MEE21, MEE23, MEE26, MEE39, MEF8S, MES10, MES16,
MES17, MES5, MES9, Mfl1, MFP2, MGH3, MGL, MIF1, MIF3, Mik, MIPS1, MIPS3, MIR157b, MIR165a, MIR165b, MIR166a, MIR166b, MIR167a, MIR169f, MIR169g, MIR169i, MIR319b, MIR394a, MIR394b, MIR399c,
MIR399e, MIR404, MIR779, MIR827, MIR831, MIR834, MIR839, MIR849, MIR858a, MIR866, MK, MKK7, MKP1, MLO15, MLP-300B, MLP328, MMD1, MMT, MMZ3, MNS1, MOD1, MOS2, MOS7, MP, MPK11,
MPK20, MPK6, MRH6, MRL1, MRL7, MS5, MSH3, MSL5, MSL9, MSR1, MSRB2, MSRB7, MSRB9, MT1A, MTPB1, MUM2, MUS81, MUTE, MYB10, MYB108, MYB116, MYB119, MYB12, MYB13, MYB30,
MYB305, MYB31, MYB34, MYB36, MYB3R-4, MYB49, MYB51, MYB52, MYB62, MYB64, MYB70, MYB73, MYB77, MYB84, MYB86, MYB90, MYB95, MYB98, MYBL2, NAC001, NAC007, NAC045, NAC047, NAC058, NAC066,
NAC073, NAC077, NAC105, NADK1, NAGS2, NAKR3, NAMT1, NANA, NAP, NAP1;2, NAS2, NAT8, NCED2, NCED3, NCED4, NCED5, NCED6, NCED9, NDA1, NDA2, NdhS, NdhU, NDL1, NEDD1, NEK4,
NET2C, NF-YA4, NF-YB13, NF-YB6, NF-YB7, NF-YC10, NF-YC2, NF-YC5, NFC5, NFS1, NFU1, NFU5, NFXL1, NGA1, NGA2, NGA3, NGA4, NHL2, NHL25, NHX8, NIA1, NIG1, NIH, NIMIN-2, NIP2;1,
NIP4;1, NIP5;1, NIT2, NLA, NLP1, NLP7, NMNAT, NOI, NOL, NPC4, NPG1, NPH4, NPY5, NRAMP5, NRAMP6, NRPB1, NRPB10, NRPB12, NRPB4, NRPD1A, NRPD2A, NRPD7, NRT1.6, NRT1.7, NRT1.8,
NRT1.9, NRT1:2, NRT2.2, NRT2.6, NRT2.7, NRT2:1, NSH5, NSP2, NSP4, NSP5, NTL8, NTMC2T6.1, NTRC, NUC, NUDT11, NUDT17, NUDT9, OBF5, OBP1, OBP2, OFP12, OFP13, OFP16, OFP8, OLEO3,
OLEO4, OLI2, OPT2, OPT8, ORC5, OSM34, OTP43, OTP80, OTP87, OVA1, OXA1, OZF2, OZS1, P1R1, P4H13, P5CS1, P5CS2, PAB1, PAB7, PAC1, PAKRP1, PAL1, PAO3, PAO4, PAP16,
PAP17, PAP2, PAP3, PAP6, PAP8, PAP85, PAPP2C, PARVUS, PAT1, pBRP2, PC1, PCK1, PD1, PDC2, PDCB4, PDE329, PDE331, PDF1.3, PDF1.5, PDF2.1, PDIL1-2, PDIL2-3, PDIL5-2, PDK1, PDLP2,
PDLP6, PDLP8, PDX1.1, PEI1, PEL3, PEN2, PEPKR2, PEPR1, PER4, PERK5, PERK9, PETE1, PEX5, PFA-DSP1, PFI, PFT1, PG2, PGA4, PGDH, PGLCT, PGP1, PGR5, PGR7, PGSIP1, PGSIP7,
PHB2, PHI-1, PHO2, PHOS32, Phox2, Phox4, PHR2, PHT1;3, PHT1;8, PHT1;9, PHT4;1, PHT4;6, PHYLLO, PI-4KBETA2, PI4K GAMMA 1, PID, PIL5, PIN1, PIN6, PIP2B, PIP2E, PIP5K2, PIP5K6, PIRL3, PIRL4,
PIRL7, PIRL8, PK1B, PKP-ALPHA, PKS4, PLC1, PLDBETA1, PLDGAMMA1, PLE, PLL1, PLL3, PLP1, PLP4, PLP8, PLP9, Plsp2A, PME1, PME2, PME38, PMEI5, PMEPCRA, PMEPCRF, PMR6, PMT2, PnsL3,
POLA2, POLGAMMA1, POP1, PP2-A3, PP2-A8, PP2C5, PP2C74, PP2CA, PPa2, PPC1, PPC4, PPI2, pPLAIIIbeta, PPR336, PR5, PRA1.A1, PRA1.B1, PRA1.B3, PRA1.E, PRA7, PRE1, PRK, PRR1, PRS, Prx37,
PRXR1, PS1, PS2, PSAT1, PSBP-2, PSBR, PSBY, PSD2, PSD3, PSK3, PSKR1, PSRP3/2, PSS1, PSY1, PTB2, PTR1, PTR3, PTR4, PTR5, PTR6, PUB29, PUB38, PUB43, PUM10, PUM12,
PUP12, PUP17, PUP3, PXY, PYD1, PYL1, PYL11, PYL7, PyrD, QRT2, QRT3, QSOX1, QSOX2, QWRF6, QWRF8, RAB1A, RAB8C, RABA6a, RABA6b, RABC2A, RABE1b, RABH1e, RAD23C, RALFL14, RALFL20,
RAN3, RANGAP2, RAP2.4, RAP2.7, RAP2.9, RARE1, RAV1, RAV2, RBL, RBL3, RBP45A, RCI2A, RCI3, RD21A, RDUF1, RECQ4B, REM1, REV, REV3, RFC3, RGF9, RGP1, RGP2, RGTA2, RGTB1,
RGXT3, RH8, RHA1, RHC1A, RHD3, RHS16, RIBA2, RING, RING1A, RIP2, RK3, RKD1, RKD3, RKL1, RL6, RLK, RLK902, RLP12, RLP15, RLP23, RLP28, RLP29, RLP30, RLP34, RLP38,
RLP43, RLP51, RLP57, RLT2, RMA1, RNS1, RNS3, ROC1, ROD1, ROL5, ROPGEF1, ROPGEF3, ROPGEF8, ROXY2, RP2, RPA, RPF1, RPF2, RPK1, RPL21C, RPL23AA, RPL34, RPP13, RPP4, RPT1A,
RR1, RR12, RR13, RR20, RR24, RR5, RSH2, RSH4, RSL1, RSR4, RTE1, RTFL1, RTFL15, RTFL22, RTFL8, RTL2, RUP2, RUS1, RUS4, RWA1, RXF12, RXW8, SAC3A, SADHU1-2, SADHU3-2,
SADHU4-1, SAG29, SAH7, SAMC1, SAP, SAP18, SAR2, SARD1, SAUR21, SAUR9, SBE2.2, SBH2, SBP1, SBT1.3, SBT3.12, SBT4.12, SBT4.13, SBTI1.1, SCAMP3, SCAR4, SCL8, scpl23, scpl29, scpl30, SCPL32,
scpl47, scpl48, scpl5, SCPL51, SCRL21, SCRL26, SCRM2, SD2-5, SDG35, SDP1-LIKE, SDR3, SEN1, SERAT1;1, SESA2, SETH5, SFGH, SFP1, SFP2, SGF29a, SGP1, SGP2, SGR5, SHD, SHL1, SHM1,
SHM4, SIAR1, SIM, SIP1;2, SIP2;1, SIP3, SIP4, SIS3, SK12, SK42, SKD1, SKIP1, SKIP16, SKIP5, SKL1, SKP2A, SKP2B, sks13, SKS6, sks8, SLAH3, SLG1, SLOMO, SLP2, SLY2,
SMAP1, SMO1-1, SMT1, SNL1, SNL2, SNRK2.5, SOB3, SOL1, SON1, SOUL-1, SP1L5, SPA4, SPCH, SPL, SPL12, SPL14, SPL5, SPP, SPS1, SPS1F, SPS3F, SQE3, SQS2, SR1, SRF3,
SRF8, SRFR1, SRO2, SRO3, SRO5, SSE1, SSL4, SSN2, ST2A, ST2B, STI, STP1, STP12, STP6, STS, STY2, SUC1, SUC2, SUC9, SUE4, SULTR1;2, SULTR3;1, SULTR3;2, SULTR3;4, SUMO3,
SUP, SUS2, SUS5, SUVH1, SUVH3, SVL4, SVL5, SWC2, SWEET11, SWEET12, SWEET13, SWEET7, SWN, SYP111, SYP131, SYP31, SYP61, SYTB, SYTD, TAA1, TAS1C, TAS3b, TAT3, TBL1, TBL22,
TBL34, TBL42, TBL43, TBL45, TBL7, TBP1, TCP17, TCP5, TCX2, TDP1, TEM1, TERT, TES, TET10, TET11, TET2, TET6, TET7, TET9, TGA6, TGG1, TGG3, THA1, THFS, THY-1,
TI1, TIFY10B, TIM, TIM44-2, TIP1;3, TIP5;1, TL29, TLP-3, TLP1, TLP11, TLP18.3, TLP8, TMAC2, TOC120, TOC64-V, TOP1BETA, TPP2, TPPB, TPPD, TPPF, TPPG, TPPJ, TPR12, TPR15, TPR4,
TPR7, TPR9, TPS02, TPS04, TPS1, TPS10, TPS11, TPS21, TPS4, TRB1, TRFL8, TRIP-1, TRM12, TRM19, TRM28, TRM31, TRM4, TRM5, TRP1, TRX3, TRX5, TRY, TRZ3, TSD2, TT10,
TT5, TTL, TTN5, TUA1, TUB1, TUB8, Tudor2, TYRDC, U3B, UBC10, UBC12, UBC17, UBC19, UBC22, UBC5, UBC9, UBP1, UBP1B, UBP21, UBP4, UBQ10, UBQ9, UCN, UCNL, UCP5,
UGE5, UGT71C4, UGT73B2, UGT84A1, UGT84A2, UGT84B1, UGT85A1, UKL3, ULT2, UMAMIT11, UMAMIT15, UMAMIT19, UMAMIT20, UMAMIT21, UMAMIT23, UMAMIT31, UMAMIT33, UMAMIT34, UMAMIT36, UMAMIT40, UMAMIT43-psi, UMAMIT7, UMAMIT8, UNE17, UNE5,
UNE7, UNE9, UNG, UPS2, UREF, URH1, UVH1, UVI4-LIKE, UVR8, VAMP714, VAMP727, VAP27-1, VIN3, VIP1, VIP2, VIP4, VIT1, VLN4, VLN5, VND1, VOZ1, VP2, VPS11, VPS2.2, VPS2.3,
VPS24.2, VPS34, VRN1, VSP1, VTE1, VTE5, WAKL1, WAKL3, WAKL5, WAKL6, WAT1, WAVE5, WAVH2, WDR5b, WEB1, WEE1, WOX11, WOX2, WOX4, WOX8, WPP2, WPP3, WRI1, WRI4, WRKY21,
WRKY27, WRKY3, WRKY31, WRKY33, WRKY39, WRKY42, WRKY47, WRKY55, WRKY58, WRKY6, WRKY60, WRKY61, WRKY72, WRKY75, WRR4, WTF9, WVD2, XGD1, XIA, XIE, XLG3, XPB1, XPL1, XRI1, XRN3,
XSP1, XTH10, XTH11, XTH12, XTH28, XTH29, XTH32, XYL1, XYL4, Y14, YAB3, YSL6, YUC2, YUC3, YUC6, YUC8, Z-ISO, ZAR1, ZAT6, ZF1, ZF14, ZF2, ZFHD1, ZIF1, ZIP6,
ZPR1, ZPR3, ZW18, ZW2
